BDP1 (Homo sapiens): relations recorded in curated interaction databases

BDP1 interacts with ASF1A (BioGRID) [PMID 23602572]; ASH2L (BioGRID) [PMID 34079125]; BAX (IntAct/BioGRID) [PMID 26496610]; BRD4 (DIP) [PMID 27291650]; CALR (IntAct/BioGRID) [PMID 30021884]; CDCA5 (IntAct/BioGRID) [PMID 26496610]; CSNK2A1 (BIND/HPRD) [PMID 15469824]; CSNK2B (BIND) [PMID 15469824]; DYRK1A (BioGRID) [PMID 31024071]; ERP29 (IntAct/BioGRID) [PMID 30021884]; HIRA (BioGRID) [PMID 23602572]; HNRNPL (BioGRID) [PMID 28611215]; KIF14 (BioGRID) [PMID 31586073]; MYH6 (IntAct/BioGRID) [PMID 26496610]; NPM1 (IntAct/BioGRID) [PMID 30021884]; PKP2 (HPRD) [PMID 11416169]; POLR1C (BioGRID) [PMID 35271311]; POLR1D (BioGRID) [PMID 35271311]; POLR2E (BioGRID) [PMID 35271311]; POLR2F (IntAct/BioGRID) [PMID 26496610, 35271311]; POLR2H (BioGRID) [PMID 35271311]; POLR2K (BioGRID) [PMID 35271311]; POLR3A (BioGRID/HPRD) [PMID 11416169, 35271311]; POLR3B (BioGRID) [PMID 35271311]; POLR3D (BioGRID) [PMID 35271311].
BDP1 interacts with POLR3E (IntAct/BioGRID) [PMID 26496610, 35271311]; POLR3F (BioGRID/HPRD) [PMID 9171375, 11416169, 35271311]; POLR3H (BioGRID) [PMID 35271311]; PRC1 (BioGRID) [PMID 31586073]; RAPGEF2 (IntAct/BioGRID) [PMID 26496610]; RARA (BioGRID) [PMID 30021884]; RB1 (BIND/HPRD) [PMID 9169441]; RGMA (IntAct/BioGRID) [PMID 26496610]; SLC25A5 (IntAct/BioGRID) [PMID 30021884]; SLFN11 (BioGRID) [PMID 33536335]; TBP (BioGRID) [PMID 35271311]; UBN1 (BioGRID) [PMID 23602572]; VIRMA (BioGRID) [PMID 29507755]; YWHAZ (IntAct/BioGRID) [PMID 26496610]; ZBTB43 (BioGRID/HPRD) [PMID 16542149].
BDP1 is in a complex with BRF1 (IntAct/CORUM) [PMID 11121026, 12381659, 12711686, 14681455]; BRF2 (IntAct) [PMID 12381659, 14681455, 26638071, 28743884]; GTF3A (CORUM) [PMID 12711686]; GTF3C1 (CORUM) [PMID 12711686]; GTF3C2 (CORUM) [PMID 12711686]; GTF3C3 (CORUM) [PMID 12711686]; GTF3C4 (CORUM) [PMID 12711686]; GTF3C5 (CORUM) [PMID 12711686]; TBP (IntAct/CORUM) [PMID 11121026, 12381659, 12711686, 14681455, 26638071, 28743884].